mandibular hyperostosis
Mus musculus, Mouse Genome Informatics, Mammalian Phenotype annotations of single-gene genotypes

hyperostosis (bony overgrowth) of the mandible

Identifier: MP:0030223
Synonyms: hyperostosis of lower jaw; hyperostosis of mandibular bone; increased ossification of mandibular bone
Parent terms: is a abnormal mandible morphology; is a facial hyperostosis

Genes whose perturbation gives this phenotype (5):
- Ank (progressive ankylosis): Ank<tm1.1Ejr>/Ank<tm1.1Ejr> PMID:19257826
- Fam20c (FAM20C, golgi associated secretory pathway kinase): Fam20c<tm1Lex>/Fam20c<tm1Lex> PMID:22732358
- Ano5 (anoctamin 5): Ano5<em1Huyi>/Ano5<em1Huyi> PMID:30712070
- Slc26a2 (solute carrier family 26 (sulfate transporter), member 2): Slc26a2<tm1Aros>/Slc26a2<tm1Aros> PMID:15703192
- Ski (ski proto-oncogene): Ski<tm1Cco>/Ski<tm1Cco> PMID:9284043
